Organism: Xenopus tropicalis
Source: Gene Ontology annotations
Aspect: molecular function
Evidence codes: IBA biological aspect of ancestor

Genes annotated directly (1):
- plekhn1 (pleckstrin homology domain containing N1): enables, IBA

GO term: phosphatidic acid binding
Binding to phosphatidic acid, any of a class of glycerol phosphate in which both the remaining hydroxyl groups of the glycerol moiety are esterified with fatty acids.
Identifier: GO:0070300
Synonyms: phosphatidate binding
Parent terms: is a phospholipid binding; is a anion binding
